Phenotype: sensitive to carbendazim
Species: Schizosaccharomyces pombe
Database: PomBase single-locus phenotype annotations
Description: A phenotype observed in the vegetative growth phase of the life cycle in which cells show increased sensitivity to carbendazim (mecarzole; MBC). Cells stop growing (and may die) at a concentration of carbendazim that allows wild type cells to grow.
Identifier: FYPO:0003840
Synonyms: hypersensitive to carbendazim; sensitive to carbendazim during vegetative growth; sensitive to MBC; sensitive to mecarzole; sensitive to methyl benzimidazole-2-yl-carbamate; sensitive to methylbenzylcarbamylate
Parent terms: is a increased sensitivity to chemical during vegetative growth

Genes whose perturbation gives this phenotype (80):
- alp7 (kinetochore-associated protein Alp7): alp7delta(307-312) (partial_amino_acid_deletion, Not assayed or wild type, cell growth assay) PMID:25057016; alp7delta (deletion, cell growth assay) PMID:25057016
- ams2 (GATA-type transcription factor Ams2): ams2delta (deletion, cell growth assay) PMID:25552606
- ase1 (antiparallel microtubule cross-linking factor Ase1): ase1delta (deletion, microscopy) PMID:15647375; ase1delta (deletion, cell growth assay) PMID:15689489
- asp1 (inositol hexakisphosphate kinase/inositol pyrophosphate synthase): asp1-D333A (amino_acid_mutation, Not assayed or wild type, cell growth assay) PMID:25254656
- bub1 (protein kinase Bub1): bub1delta (deletion, cell growth assay) PMID:15821139
- byr1 (MAP kinase kinase Byr1): byr1delta (deletion, cell growth assay) PMID:15821139
- cdr1 (serine/threonine protein kinase (NIM1 family) Cdr1/Nim1): cdr1delta (deletion, cell growth assay) PMID:15821139
- cdr2 (serine/threonine protein kinase Cdr2): cdr2delta (deletion, cell growth assay) PMID:15821139
- cek1 (serine/threonine protein kinase Cek1): cek1delta (deletion, cell growth assay) PMID:15821139
- chk1 (protein kinase Chk1): chk1delta (deletion, cell growth assay) PMID:15821139
- clp1 (Cdc14 family protein phosphatase Clp1): clp1delta (deletion, cell growth assay) PMID:15525536; clp1-C286S (amino_acid_mutation, Not assayed or wild type, cell growth assay) PMID:15525536
- clr4 (histone lysine H3-K9 methyltransferase (Suv39) Clr4): clr4-S5 (unknown, Not assayed or wild type, cell growth assay) PMID:8937982
- csi1 (protein Csi1): csi1-I463N,P464N (amino_acid_mutation, Not assayed or wild type, cell growth assay) PMID:25057016; csi1delta (deletion, cell growth assay) PMID:25057016
- csi2 (protein Csi2): csi2delta (deletion, cell growth assay) PMID:25253718
- csk1 (cyclin-dependent kinase-activating kinase Csk1): csk1delta (deletion, cell growth assay) PMID:15821139
- cyr1 (adenylate cyclase): cyr1delta (deletion, cell growth assay) PMID:25552606
- dsk1 (SR protein-specific kinase Dsk1): dsk1delta (deletion, cell growth assay) PMID:15821139
- erh1 (protein erh1): erh1delta (deletion, cell growth assay) PMID:25552606
- exo2 (exonuclease II Exo2): exo2delta (deletion, cell growth assay) PMID:8781170
- fin1 (NIMA-like serine/threonine protein kinase Fin1): fin1delta (deletion, cell growth assay) PMID:15821139
- gad8 (serine/threonine protein kinase (AGC family) Gad8): gad8delta (deletion, cell growth assay) PMID:15821139
- gsk3 (serine/threonine protein kinase Gsk3): gsk3delta (deletion, cell growth assay) PMID:15821139
- hal4 (serine/threonine protein kinase Hal4): hal4delta (deletion, cell growth assay) PMID:15821139
- hhp1 (serine/threonine protein kinase (CK1 family) Hhp1): hhp1delta (deletion, cell growth assay) PMID:15821139; hhp1delta (deletion, cell growth assay) PMID:25552606
- hri1 (eIF2 alpha kinase Hri1): hri1delta (deletion, cell growth assay) PMID:15821139
- ipk1 (inositol 1,3,4,5,6-pentakisphosphate (IP5) kinase): ipk1delta (deletion, cell growth assay) PMID:25552606
- ire1 (serine/threonine protein kinase Ppk4): ire1delta (deletion, cell growth assay) PMID:15821139
- kin1 (MARK/PAR-1 kinase Kin1): kin1delta (deletion, cell growth assay) PMID:15821139
- lkh1 (dual-specificity): lkh1delta (deletion, cell growth assay) PMID:15821139
- lsk1 (P-TEFb-associated cyclin-dependent protein kinase Lsk1): lsk1delta (deletion, cell growth assay) PMID:15821139; lsk1delta (deletion, cell growth assay) PMID:20605454
- mad1 (mitotic spindle checkpoint protein Mad1): mad1delta (deletion, cell growth assay) PMID:26900649
- med6 (mediator complex subunit Med6): med6delta (deletion, cell growth assay) PMID:25552606
- mek1 (meiosis-specific serine/threonine protein kinase): mek1delta (deletion, cell growth assay) PMID:15821139
- mik1 (M phase inhibitor protein kinase Mik1): mik1delta (deletion, cell growth assay) PMID:15821139
- mkh1 (MEK kinase (MEKK) Mkh1): mkh1delta (deletion, cell growth assay) PMID:15821139
- mph1 (dual-specificity protein kinase Mph1): mph1delta (deletion, cell growth assay) PMID:15821139
- mts4 (proteasome regulatory particle base subunit RPN1): mts4-1 (unknown, Not assayed or wild type, cell growth assay) PMID:9325304
- nda2 (tubulin alpha 1): nda2-KM52 (unknown, cell growth assay) PMID:6887244; nda2-KM52 (unknown, Not assayed or wild type, cell growth assay) PMID:6887245
- ndc80 (protein Ndc80): ndc80-AK01 (amino_acid_mutation, Not assayed or wild type, cell growth assay) PMID:26900649
- nse5 (Smc5-6 complex non-SMC subunit Nse5): nse5delta (deletion, cell growth assay) PMID:25552606
- nup124 (nucleoporin Nup124): nup124delta (deletion, cell growth assay) PMID:25552606
- pck2 (protein kinase C Pck2): pck2delta (deletion, cell growth assay) PMID:15821139
- pek1 (MAP kinase kinase Pek1): pek1delta (deletion, cell growth assay) PMID:15821139
- pik3 (phosphatidylinositol 3-kinase Pik3): pik3delta (deletion, cell growth assay) PMID:25552606
- pit1 (serine/threonine protein kinase Pit1): pit1delta (deletion, cell growth assay) PMID:15821139
- pka1 (cAMP-dependent protein kinase catalytic subunit Pka1): pka1delta (deletion, cell growth assay) PMID:15821139; pka1delta (deletion, cell growth assay) PMID:30973898
- pmk1 (MAP kinase Pmk1): pmk1delta (deletion, cell growth assay) PMID:15821139
- pom1 (DYRK family cell polarity protein kinase Pom1): pom1delta (deletion, cell growth assay) PMID:15821139
- pop1 (cullin 1 adaptor protein Pop1): pop1delta (deletion, cell growth assay) PMID:25552606
- ppk11 (PAK-like kinase Ppk11): ppk11delta (deletion, cell growth assay) PMID:15821139
- ppk25 (serine/threonine protein kinase Ppk25): ppk25delta (deletion, cell growth assay) PMID:15821139
- ppk26 (PAN complex subunit Ppk26): pan302delta (deletion, cell growth assay) PMID:15821139
- ppk3 (protein kinase domain and HEAT repeat protein Ppk3): ppk3delta (deletion, cell growth assay) PMID:15821139
- ppk30 (Ark1/Prk1 family protein kinase Ppk30): ppk30delta (deletion, cell growth assay) PMID:15821139
- ppk31 (serine/threonine protein kinase Ppk31): ppk31delta (deletion, cell growth assay) PMID:15821139
- ppk32 (serine/threonine protein kinase Ppk32): ppk32delta (deletion, cell growth assay) PMID:15821139
- ppk33 (serine/threonine protein kinase Ppk33): ppk33delta (deletion, cell growth assay) PMID:15821139
- ppk9 (serine/threonine protein kinase Ppk9): ppk9delta (deletion, cell growth assay) PMID:15821139
- rad2 (FEN-1 endonuclease Rad2): rad2::ura4+ (disruption, Null, cell growth assay) PMID:8937982
- rik1 (CLRC ubiquitin ligase complex WD repeat protein Rik1): rik1::LEU2 (disruption, Null, cell growth assay) PMID:8937982
- rnc1 (RNA-binding protein Rnc1): rnc1delta (deletion, cell growth assay) PMID:25375137
- rpb1 (DNA-directed RNA polymerase II subunit Rpb1): rpb1-CTD-S2A (amino_acid_mutation, Not assayed or wild type, cell growth assay) PMID:20605454
- rpn12 (proteasome regulatory particle lid subunit RPN12): mts3-1 (unknown, Not assayed or wild type, cell growth assay) PMID:8621436
- sck2 (serine/threonine protein kinase S6K family Sck2): sck2delta (deletion, cell growth assay) PMID:15821139
- spk1 (MAP kinase Spk1): spk1delta (deletion, cell growth assay) PMID:15821139
- spo4 (serine/threonine protein kinase (DDK family) Spo4): spo4delta (deletion, cell growth assay) PMID:15821139
- spt6 (transcription elongation factor Spt6): spt6delta (deletion, cell growth assay) PMID:25375137
- srk1 (MAPK-activated protein kinase Srk1): srk1delta (deletion, cell growth assay) PMID:15821139
- ssp1 (calcium/calmodulin-dependent (CaMKK) protein kinase Ssp1): ssp1delta (deletion, cell growth assay) PMID:15821139
- sst2 (AMSH-like ubiquitin-specific protease): sst2delta (deletion, cell growth assay) PMID:26412298
- sty1 (mitogen-activated protein kinase Sty1): sty1delta (deletion, cell growth assay) PMID:15821139
- swi6 (heterochromatin (HP1) family chromodomain protein Swi6): swi6::his1 (disruption, Not assayed or wild type, cell growth assay) PMID:8937982
- ubp4 (ubiquitin hydrolase Ubp4): ubp4delta (deletion, cell growth assay) PMID:26412298
- ubp9 (ubiquitin hydrolase Ubp9): ubp9delta (deletion, cell growth assay) PMID:26412298
- ura2 (dihydroorotase Ura2): ura2delta (deletion, cell growth assay) PMID:25552606
- usp102 (U1 snRNP-associated protein Usp102): usp102delta (deletion, cell growth assay) PMID:25375137
- vps15 (serine/threonine protein kinase Vps15): vps15delta (deletion, cell growth assay) PMID:15821139
- wee1 (protein kinase Wee1): wee1delta (deletion, cell growth assay) PMID:15821139
- win1 (MAP kinase kinase kinase Win1): win1delta (deletion, cell growth assay) PMID:15821139
- wis1 (mitogen-activated protein kinase kinase Wis1): wis1delta (deletion, cell growth assay) PMID:15821139
